CD4 T cell effector memory CD45RA, blood pelvis
Homo sapiens, Human Reference Atlas ASCT+B tables

Located in: Blood
Organ: blood pelvis

Gene markers (13):
CD3D, IL2, IL4R, MAL, NME1, ODC1, PSAT1, PYCR1, SOCS1, STAT1, TNF, TRAC, WARS1

Protein markers (5):
CCR7-, CD3+, CD4+, CD45RA+, CD8-
